Organism: Homo sapiens
Source: miEAA, MNDR precursor

microRNAs (12):
hsa-mir-203a hsa-mir-663a hsa-mir-124-3 hsa-mir-371a hsa-mir-509-1 hsa-mir-1972-1 hsa-mir-151a hsa-mir-451a hsa-mir-1184-1 hsa-mir-486-1 hsa-mir-664a hsa-mir-124-2

microRNA set: Colonic Neoplasms
